# fucosylation (GO:0036065)

Organism: Mus musculus
Source: miEAA, GO Annotations indirect mature

microRNAs (14):
mmu-miR-363-5p mmu-miR-136-5p mmu-miR-9-5p mmu-miR-1195 mmu-miR-190a-5p mmu-let-7b-5p mmu-miR-24-3p mmu-miR-7b-5p mmu-miR-149-5p mmu-miR-692 mmu-miR-297a-5p mmu-miR-15a-5p mmu-miR-223-3p mmu-miR-3089-5p
